Siddiqi syndrome
Homo sapiens, GenCC gene-disease validity submissions

Identifier: MONDO:0032842

Genes (1):
- FITM2 (fat storage inducing transmembrane protein 2): definitive (autosomal recessive, ClinGen) PMID:28067622 PMID:30214770; strong (autosomal recessive, Labcorp Genetics (formerly Invitae)) PMID:28067622 PMID:30214770; strong (autosomal recessive, PanelApp Australia) PMID:28067622 PMID:30214770
